Disease: ITM2B-related cerebral amyloid angiopathy 1
Species: Mus musculus
Database: Alliance of Genome Resources disease annotations
Description: A cerebral amyloid angiopathy characterized by onset in the 4th to 6th decade of life, progressive mental deterioration, spasticity, muscular rigidity but no tremors, spontaneous movements or sensory changes that has material basis in heterozygous mutation in the ITM2B gene on chromosome 13q14.
Identifier: DOID:0070029
Synonyms: ABRI AMYLOIDOSIS; cerebral amyloid angiopathy, British type; familial British dementia; FBD; presenile dementia with spastic ataxia
Parent terms: is a autosomal dominant disease; is a CST3-related cerebral amyloid angiopathy; is a cerebral amyloid angiopathy
Evidence codes: IEA electronic annotation

Associated genes (1):
- Itm2b (integral membrane protein 2B): marker via orthology, IEA based on ITM2B (Hsa)
